# negative regulation of chemokine (C-X-C motif) ligand 9 production

Organism: Rattus norvegicus
Source: Gene Ontology annotations
Aspect: biological process
Evidence codes: ISO sequence orthology

Any process that stops, prevents, or reduces the frequency, rate, or extent of production of chemokine (C-X-C motif) ligand 9.

Genes annotated directly (1):
- Oas3 (2'-5'-oligoadenylate synthetase 3): involved in, ISO

Identifier: GO:0035395
Synonyms: negative regulation of CXCL9 production; negative regulation of MIG production
Parent terms: is a negative regulation of chemokine production; is a regulation of chemokine (C-X-C motif) ligand 9 production
Regulates: negatively regulates chemokine (C-X-C motif) ligand 9 production
